Organism: Homo sapiens
Source: ChEA3 tissue library, skin
Content: genes co-expressed with the factor in samples of this tissue

Co-expressed genes (300):
RP11-417B4.3, AC098826.4, RPS21P1, GNGT2, PGAM1P1, RP11-641A6.5, RP11-467H10.1, BRCC3P1, ACOT4, VAX2, ALG1L7P, C1DP4, KIR2DL3, RP11-751K21.1, TVP23BP2, PCNX3, RP11-361M4.1, ZMIZ2, TYK2, DDI1, GRK2, FAM86GP, ZNF865, VN1R46P, WDR88,
TNFRSF8, FZR1, CTD-2086L14.1, AP2A2, ZBTB32, GZMB, HSPE1P11, RTEL1-TNFRSF6B, KCNIP2, ARHGEF1, IFNG, IL9, PPP6R1, CAPN15, GPR137, PRF1, BTBD2, IL22, TMEM259, MAPKAPK2, AK4P2, STRN4, XAB2, GMIP, SBNO2,
RELA, TNFRSF4, OGFR, RP11-547L9.1, CIC, EHBP1L1, KSR1, GAK, PITPNM1, PDCL3P1, MTND4P22, SF3A2, IL2RA, CRYAA, SCAF1, SF3B2, H3-4, CXCR2P1, RCC1L, TSPAN32, DCAF15, ATXN2L, SF1, CIZ1, CAMTA2,
MTA1, BRAT1, REXO1, SIN3B, UPF1, TTC3P1, KMT2B, AKT2, EHD1, AC093063.2, TBX21, RALY, NCF1B, PIEZO1, C1orf159, NDOR1, MED25, RHOT2, MYO1G, ANAPC2, MED16, PRKACA, CRYBA1, CDK16, INO80E,
MZT1P2, SYVN1, MADD, RAVER1, PPIL2, PFKL, ZBTB45, INF2, XXBAC-B562F10.11, PNPLA2, ZNF512B, TCIRG1, SH2D2A, ZNF653, CYCSP52, MTND4P33, ADGRF3, IL2RB, GNB2, HGS, CDH24, RP11-356I18.1, PLXNB2, SYMPK, TSC22D4,
RPS3AP2, TBC1D13, RP11-451F20.1, PAF1, DOC2GP, EML3, RP11-57G22.1, ADAP1, ARHGDIA, EPN1, CNOT3, PACS1, SNRNP70, SRRT, DNM2, NEURL4, TP53I13, SMAD6, POLR2A, CSNK1D, DDX49, WAS, CRTC2, SUN2, MLLT6,
PRR22, LLGL1, MIGA2, TNRC18, ABCA2, SLC75A1, TMEM94, PRKCSH, NELFB, MAPK7, ZDHHC18, SBF1, LMF2, WIZ, CORO1B, PPP5C, CSK, DVL3, AP2A1, INPPL1, SLC2A4RG, RARA, ZNF316, HABP4, RIN3,
CLPTM1, PIP5K1C, FKBP8, NCOR2, HSPE1P28, USP9YP10, AKR1C6P, SCAMP4, GBP5, KDELR1, SLC38A10, STARD3, RTEL1, IL4I1, SLC25A22, FURIN, AC111155.1, HNRNPUL2-BSCL2, AC003002.4, SPHK2, DDX39B, U2AF2, KLC2, CLASRP, STX1A,
EDC4, CCDC106, CDC42EP1, HCFC1, PPP1R12C, HSF1, GSK3A, AKT1S1, ATN1, CMTR1, USP20, GRK6, MLLT1, MEPCE, CCR7, ZNF446, CARM1, PPP1R9B, LRP3, FAAP100, RANBP3, NUCB1, TEPSIN, FBRSL1, RAB11B,
RP4-669L17.8, CASKIN1, INTS1, GLUD1P3, LTBP3, RP11-1134I14.2, SCYL1, SGSM2, ZC3H7B, SORBS3, C20orf204, MAZ, MEN1, LLNLF-173C4.2, GMEB2, RP11-1074O12.1, ACTN4, TRABD, PFN1, BCL3, CTDSP1, TNPO2, KHSRP, UBAP2L, SIX5,
LZTR1, PKN3, TELO2, NFKB2, ACIN1, RP11-288D15.1, SETD1A, MGAT4B, OR5BA1P, DNAAF5, ABHD8, LIME1, PTBP1, PI4KA, ADCY3, TMUB1, PML, LRP5, WDR6, MBD3, RP3-435K13.1, RP11-348H3.2, RP5-947P14.2, CALM3, MED15,
RABL6, CTDNEP1, FBRS, PEX14, MAP2K7, RPL23AP22, WDTC1, SZRD1, ABCB8, MBOAT7, ATXN7L3, CSNK1G2, GDI1, CACTIN, SKI, ZFYVE1, TLE5, SMARCB1, MTCO3P17, MAEA, GNA11, RAB35, DNAJC5, ZNRF1, RBM42

Transcription factor: PBX4 (PBX homeobox 4)
